Gene list: WDR45B
Species: Homo sapiens
Database: Harmonizome dataset Pathway Commons Protein-Protein Interactions
Description: WD repeat domain 45B. This gene encodes a member of the WIPI or SVP1 family of WD40 repeat-containing proteins. The protein contains seven WD40 repeats that are thought to fold into a beta-propeller structure that mediates protein-protein interactions, and a conserved motif for interaction with phospholipids. The human genome contains several pseudogenes of this gene. [provided by RefSeq, Jul 2008] (NCBI Entrez Gene Database, 56270)
Link: http://www.ncbi.nlm.nih.gov/gene/56270
Set type: interacting protein
Association: protein-protein associations from low-throughput or high-throughput protein-protein interaction data
Measurement: association by data aggregation

Genes (456):
ACADM, ACOX1, ACTA2, ACTB, ACTBL2, ACTN1, AGL, AGO1, AGO2, AHCY, AHNAK, AIFM1, ALB, ALDH2, ALDH3A2, ALDH9A1, ALDOC, ALYREF, AMPD1, ANK2, ANXA1, ANXA2, ANXA4, ANXA7, APOBEC3B,
APP, ARF1, ATG3, ATG4B, ATG7, ATP5F1A, ATP5F1B, ATP5F1C, ATP5MG, ATP5PO, BCKDHA, BRIX1, BUB3, C18orf32, C1QBP, CAD, CALML5, CALR, CANX, CAPZB, CARM1, CAT, CBR3, CCT2, CCT3,
CCT4, CCT8, CDC5L, CDK4, CFL1, CIRBP, CLIC1, CLTC, CLTCL1, COXFA4, CPSF6, CRKL, CSTB, CTPS1, CTSA, CTSD, CUL3, CYP2C8, CYP4Z2P, DAZAP1, DCD, DDB1, DDOST, DDX1, DDX17,
DDX21, DDX3X, DDX5, DGAT2L7P, DHX15, DHX30, DHX9, DLAT, DLD, DNAJB1, DNAJC10, DOK1, DSC2, DSG1, DSP, DUT, ECH1, EEF1A1, EEF1A2, EEF1B2, EEF1G, EEF2, EFTUD2, EIF4A1, EIF5A,
EIF5A2, ELAVL1, ENO1, ENO2, EPDR1, EPPK1, EWSR1, EXOSC9, EZR, F7, FAM91A1, FASN, FLCN, FLG2, FLNA, FLNB, FNIP1, FTSJ3, FUS, G3BP1, GABARAP, GABARAPL1, GABARAPL2, GAPDH, GART,
GFAP, GPC6, GRWD1, GSN, GSTP1, GTF2I, GYG1, GYS1, H1-10, H1-2, H2AC4, H2BC13, H2BC21, H4C6, HACD3, HADHA, HADHB, HNRNPA1, HNRNPA2B1, HNRNPA3, HNRNPAB, HNRNPC, HNRNPD, HNRNPDL, HNRNPF,
HNRNPH1, HNRNPH2, HNRNPH3, HNRNPK, HNRNPL, HNRNPM, HNRNPR, HNRNPU, HNRNPUL1, HPRT1, HSD17B10, HSD17B4, HSP90AA1, HSP90AA2P, HSP90AB1, HSP90B1, HSPA1B, HSPA1L, HSPA4, HSPA5, HSPA6, HSPA7, HSPA8, HSPA9, HSPB1,
HSPD1, HSPE1, HSPH1, IGF2BP1, IGF2BP3, IGHG2, IGHM, IGKV1-5, ILF2, ILF3, IMPDH2, IPO5, JUP, KARS1, KBTBD6, KEAP1, KHSRP, KRT1, KRT10, KRT13, KRT14, KRT16, KRT17, KRT2, KRT24,
KRT3, KRT4, KRT5, KRT6A, KRT6B, KRT6C, KRT75, KRT76, KRT77, KRT82, KRT9, KYAT3, LDHA, LETM2, LGALS3BP, LGALS7B, LGMN, LMNA, LSM2, LYAR, MATR3, MCM3, MCM5, MDH2, MIF,
MOV10, MTHFD1, MYBBP1A, MYH9, MYL6, NACA, NAP1L1, NBR1, NCOA7, NEDD4, NEK9, NIF3L1, NIPSNAP1, NIPSNAP2, NME1, NPM1, NSMAF, NUCLEOLIN, NUDT1, NUDT21, NUP210, NUP214, NUP88, NXF1, PABPC1,
PABPC4, PABPN1, PAICS, PCBD1, PCBP1, PCBP2, PDIA3, PDIA6, PFN1, PFN2, PGAM2, PGK1, PHB1, PHGDH, PIP, PKM, PKP1, PLEC, PLOD1, PLOD3, PLS3, POF1B, POLR2A, PPIA, PPP2CA,
PPP2R1A, PPP2R2B, PRDX1, PRDX2, PRDX3, PRDX4, PRDX6, PRKCI, PRKDC, PRMT1, PRMT5, PRPF19, PRPF38B, PRPF39, PRPH, PRRC2C, PSMA6, PSMB1, PSMB2, PSMB5, PSMC3, PTBP1, PWP1, QPCT, RAB15,
RAB1A, RAB33B, RAB39A, RAB7A, RANBP6, RBBP4, RBBP6, RBM14, RBM34, RBM39, RBMXL2, RCBTB1, RCC2, RCN2, RDX, RO60, RPL10A, RPL10L, RPL11, RPL12, RPL13, RPL13A, RPL14, RPL15, RPL18,
RPL19, RPL21, RPL22, RPL23A, RPL24, RPL27, RPL3, RPL30, RPL31, RPL36, RPL4, RPL5, RPL6, RPL7A, RPL8, RPLP0, RPLP1, RPLP2, RPN1, RPS10, RPS13, RPS14, RPS16, RPS17, RPS18,
RPS19, RPS2, RPS20, RPS23, RPS24, RPS3, RPS4X, RPS5, RPS6, RPS7, RPS8, RPS9, RPTN, RSL1D1, RTCB, RUVBL2, S100A11, S100A16, S100A8, S100A9, SAMHD1, SDHA, SDHB, SEC23A, SEC24A,
SEC24B, SEC24C, SERBP1, SERPINB13, SERPINB2, SERPINB3, SERPINB4, SF3B3, SFN, SFPQ, SLC25A3, SLC25A5, SNRNP200, SNRNP70, SNRPB, SNRPC, SNRPD1, SNRPD2, SNRPD3, SNRPE, SNRPG, SPTAN1, SPTBN1, SQSTM1, SRP14,
SRRT, SRSF1, SRSF3, SRSF5, SRSF7, SSB, SSBP1, SSR4, STBD1, SUPT16H, SYNCRIP, TAF15, TAGLN2, TBC1D2B, TCP1, TENM3, TEX10, TF, TFG, TGM1, TIA1, TIAL1, TIMM50, TMED10, TMEM160,
TNRC6B, TOP1, TRA2A, TRAP1, TRIM21, TUBA1C, TUBA4A, TUBB, TUBB1, TUBB4B, TXN, TXNDC17, TYMS, U2AF2, U2SURP, UBA52, UBC, UPP1, VDAC2, VIM, VTN, WBP2, WDR11, WDR77, XRCC6,
XRN2, YAE1, YTHDC2, YWHAB, YWHAE, YWHAZ
